GO term: membrane invagination
Species: Arabidopsis thaliana
Database: Gene Ontology annotations
Description: The infolding of a membrane.
Identifier: GO:0010324
Parent terms: is a membrane organization
Aspect: biological process
Evidence codes: IMP mutant phenotype

Genes annotated directly (1):
- FLOT1 (SPFH/Band 7/PHB domain-containing membrane-associated protein family): acts upstream of or within, IMP PMID:22589463
